# abnormal regulation of cell size

Organism: Xenopus laevis
Source: Xenbase phenotype annotations

Abnormal regulation of cell size.

Genes whose perturbation gives this phenotype (3):
- sdc4.L (syndecan 4 L homeolog): morpholino injection PMID:27235146
- sdc4.S (syndecan 4 S homeolog): morpholino injection PMID:27235146
- wnt11b.L (wingless-type MMTV integration site family, member 11B L homeolog): morpholino injection PMID:24058481

Identifier: XPO:0131728
